Set: classic
Species: Homo sapiens
Database: Harmonizome dataset GeneRIF Biological Term Annotations
Set type: biological term
Association: gene-biological term associations from literature-supported statements describing functions of genes
Measurement: association by literature curation

Genes (187):
CRP IL6ST MGR1 MKI67 SLC5A5 PAX6 SCN1A GCGR NGF CASR INS NRAS MIR200B JAK2 TP53 DMPK UGT8 ACE FBN1 ESR2 B3GLCT FTMT IDH1 VHL PLP1
MYC TGFB2 CDH1 NAB2 NDRG1 RIGI IL6R MIR205 CDKN1B STAT6 FSHB RHO TNC ERBB2 GSK3B CA9 ABCB9 CDK1 TUBB3 KLF4 KIT VCP HTRA1 CCL11 NHEJ1
CCN1 HSPB2 REL TIMP2 APC EPM2A SMARCB1 IL17A BRAF ESR1 HSPB8 CFLAR DEK HPRT1 PDCD1 NR3C2 SLC8A1 MAPK14 PANK2 FANCC MPP1 RPL15 IL6 SMYD2 PLA2G6
CXCL13 XRCC5 TGM2 DUSP6 HTT COL5A2 KCNJ2 NOD2 POP1 BID HLA-B MUTYH TTN APP RET CYP21A2 IL17F PPARG SLC22A6 RAPGEF3 CELF1 SERPINA1 CFH NBN ANO1
MMP2 TNNT2 NDUFC2 CFTR CHRM1 PSMG1 ACVR1 HSP90AA1 JAZF1 SLC2A1 DNMT3A LHB SSX1 APOBEC3G SS18L1 ZFP36L2 CD5 MGLL CXCR5 APOH CD34 PINK1 EWSR1 KISS1R MFF
C9orf72 MIR135A1 CYP19A1 C1QBP NPPB KIAA1671 MECP2 ARMS2 NFIA TGFBR2 COL5A1 OPA1 BAP1 IL23R NLRP3 AAAS APOA5 TGFB1 CHMP2B ABCC6 OCRL CLCNKB HSD3B2 CCL26 DEFB1
STAR AZF1 LRRFIP1 NPM1 CDH3 MDM2 PALB2 MIR200A MT-TK GALT KIF21A MIR200C DPP4 LGALS1 PEG10 PKP2 EXOSC7 TCL1A CDKN2C LIM2 CTLA4 CCL24 RAB28 SUZ12 SUPT6H
ZIC3 CKM ARL15 SUMF2 CYP11B1 PRKD1 HIF1A AMH TPP1 TNNI3 NACA FLT3
